Relations of Homo sapiens PLA2G12B in MSigDB transcription factor motif sets, through Pathway Commons

PLA2G12B has its expression controlled by HNF4A.